NPAS3
Homo sapiens, Harmonizome dataset Pathway Commons Protein-Protein Interactions

neuronal PAS domain protein 3. This gene encodes a member of the basic helix-loop-helix and PAS domain-containing family of transcription factors. The encoded protein is localized to the nucleus and may regulate genes involved in neurogenesis. Chromosomal abnormalities that affect the coding potential of this gene are associated with schizophrenia and mental retardation. Alternate splicing results in multiple transcript variants. [provided by RefSeq, Sep 2009] (NCBI Entrez Gene Database, 64067)

Link: http://www.ncbi.nlm.nih.gov/gene/64067
Set type: interacting protein
Association: protein-protein associations from low-throughput or high-throughput protein-protein interaction data
Measurement: association by data aggregation

Genes (1):
- ARNT2 (aryl hydrocarbon receptor nuclear translocator 2)
